# positive regulation of protein localization to phagocytic vesicle

Organism: Gallus gallus
Source: Gene Ontology annotations
Aspect: biological process
Evidence codes: IEA electronic annotation

Any process that activates or increases the frequency, rate or extent of protein localization to phagocytic vesicle.

Genes annotated directly (2):
- SYT11 (synaptotagmin 11): involved in, IEA
- ZDHHC5 (zinc finger DHHC-type containing 5): involved in, IEA

Identifier: GO:1905171
Synonyms: positive regulation of protein localisation in phagocytic vesicle; positive regulation of protein localisation to phagocytic vesicle; positive regulation of protein localisation to phagosome; positive regulation of protein localization in phagocytic vesicle; positive regulation of protein recruitment to phagosome; up regulation of protein localisation in phagocytic vesicle
Parent terms: is a positive regulation of protein localization; is a regulation of protein localization to phagocytic vesicle
Regulates: positively regulates protein localization to phagocytic vesicle
